Organism: Homo sapiens
Source: Rat Genome Database disease ontology annotations
Evidence codes: EXP inferred from experiment; IAGP association of genotype and phenotype; ISS sequence or structural similarity

Genes annotated directly (1):
- TPI1: EXP from CTD; IAGP from ClinVar; IAGP from OMIM; 4 more

Disease: triosephosphate isomerase deficiency
A glucose metabolism disorder that is characterized by chronic haemolytic anaemia, cardiomyopathy, susceptibility to infections and severe neurological dysfunction, and has material basis in the triosephosphate isomerase enzyme (TPI1) gene inherited as an autosomal recessive trait.
Identifier: DOID:0050884
Synonyms: TPID; triose phosphate-isomerase deficiency
Parent terms: is a congenital nonspherocytic hemolytic anemia; is a glucose metabolism disease
